structural constituent of postsynaptic actin cytoskeleton
Homo sapiens, SynGO

GO term: GO:0098973

Annotated genes (4):
- ACTB (actin beta): PMID 18341992 (cultneuron, confocal, optical, overexpression, antagonist)
- ACTG1 (actin gamma 1): PMID 9875357 (intacttissue, em, antibody); PMID 9875357 (intacttissue, em, antibody)
- CAMK2B (calcium/calmodulin dependent protein kinase II beta): PMID 17404223 (intacttissue, cellfree, em, 2photon, frap, wb, rnai, overexpression)
- DBNL (drebrin like): PMID 18829961 (cultneuron, confocal, rnai, overexpression)
